Organism: Mus musculus
Source: miEAA, NPInter mature

microRNAs (7):
- mmu-miR-677-5p
- mmu-miR-203-3p
- mmu-miR-1955-5p
- mmu-miR-15b-3p
- mmu-miR-409-3p
- mmu-miR-1948-3p
- mmu-miR-653-5p

microRNA set: Ptp4a1
